# THAP2 (THAP domain containing 2)

Organism: Homo sapiens
Source: ChEA3 tissue library, upper GI
Content: genes co-expressed with the factor in samples of this tissue

Co-expressed genes (300):
HACD1, RP4-581O6.1, RP11-511H9.3, MTND2P8, RP5-890O15.3, AC010646.3, AC093106.4, RP1-199J3.5, FAM197Y9, FXYD7, AC093698.1, AC136616.1, DMBX1, CTD-2287O16.1, GFRAL, CBX1, RAB38, CTD-2312P21.1, MTND6P22, RP11-302F12.1, CTC-454I21.3, CRYZL1, RP11-529A4.7, CTC-425K20.1, ANKLE1,
UBE2J2, BBS10, BEND5, MUTYH, RP11-529H20.3, MTCO3P12, PRKACB, RP11-40B20.1, BRMS1L, ATP5F1EP2, NSG2, RP11-255B23.1, NUDT17, ZNF831, PKNOX2, RPL5P5, SNX31, NOX3, SNURF, DDHD2, CTRL, CTD-3214H19.4, RP5-1198O20.5, RPL34P31, LATS1,
AC079250.1, CADM4, GRAMD2A, AC009362.2, AC019097.7, RP11-15E18.5, AC005094.2, HMG20B, PCDHB19P, CXorf58, YES1P1, RP11-471L13.3, RP11-1099M24.7, TVP23A, DCP1B, BTN2A2, LRRCC1, AC009133.22, DNM1L, WDR93, EFCAB13, WBP2NL, RPS15AP10, RP11-295P9.2, EEF1GP2,
RP1-228H13.1, RIMS2, ZNF728, DTL, EXOSC7, CAMK2G, ZDHHC11, ATP6V0C, MTND5P10, NOC4L, RCAN2, RP11-374M1.9, HOXB8, FMO4, SLC9B1, C12orf56, AC073264.10, FYTTD1, SGO1, AC140076.1, AGBL5, XXBAC-BCX105G6.12, THOC7, SCX, RP11-318A15.7,
HSPD1P11, RP11-667M19.1, WNT11, CCDC38, CHRNA6, TRIM71, MAGI2, RP11-551L14.4, TUBG1, LUC7L3, HMGN1P38, CCBE1, RBP4, AFG2A, H3-3A, PHF21B, RP3-384D21.2, PTOV1, KIAA0825, ZNF213, VASH2, GAL3ST3, ARHGAP22, RP11-366M4.2, KATNAL2,
SUCLG1, SEPTIN14, SETP12, TIPRL, GFRA2, MYPN, MRPS31P4, SLC36A2, C5orf22, NSG1, NUP42, HSD17B1, AMZ2P1, GPR19, SLC25A42, HOXB5, F10, CKS1BP7, AC002366.3, SCN5A, MMACHC, VPS72, RP11-314A20.1, FOXD4L5, KIF5A,
RPL21P104, RP11-231N9.1, CEP63, RPS4XP15, AP1AR, OVOL2, PRR13P2, CYP2B6, NFRKB, C2orf80, RAC2, DHPS, HMGB1P5, GNE, UBL5, DDX50P1, RPSAP6, DEDD, ZNF182, LRRC37BP1, DDX53, UQCR11, TSHZ3, ZNG1F, IFT43,
GSTM1, CCDC167, PBX4, TLCD3B, MTATP6P1, PKIA, NDUFV3, LYARP1, SLC16A13, SLCO1A2, ZNF716, ZNF20, RPL21P5, SNAP25, RP4-583P15.14, RP11-252I14.1, MT-ND3, DMGDH, GDF6, SAP30, AC005014.5, CCDC34, RP11-531F16.3, UGT3A1, MAS1,
RP11-445P17.5, HNRNPA3P6, PAK4, BLOC1S1, CYSLTR2, IER5L, KCNK12, RIBC1, OCEL1, CD70, RPL17P41, TCAP, ZBED5, DRG2, RP5-828K20.1, GTF3C2, ZFAND2A, CD300E, TIPIN, RHNO1, EIF4EBP1, PLXNA3, LRRC70, NEDD4L, NDUFAF8,
RP11-216M21.1, EGR2, LL22NC03-80A10.6, SLC35D4, WDR41, SRSF8, TZMP1, H2AC25, PIGX, CABP7, DHFR2, TUBB3, ELP2, PRR36, NACA4P, RYBP, LIME1, FBP1, FBXL15, RPS15AP5, GPAA1P2, FAM124B, RPL30P2, PIGH, BCL7A,
SINHCAF, NISCH, TGIF1, BRCA1, TMEM178B, ZBTB17, NADK2, SLC27A5, SMIM1, SEM1, RP11-220D10.1, ECM2, RP11-745A24.2, AP3B2, FAM161B, MAP1LC3C, HAS3, SH2D3C, COX7A2, MCM5, BIVM, ASCL1, ABCA5, FGFBP3, INIP,
TLX3, ELOC, C1QTNF4, DIPK1C, ZNF610, RPS7P1, FSCN3, AC007906.1, ELAVL4, MT-ATP8, ATP5MG, METTL23, WDR88, UTP3, MTATP8P2, FASTK, ADAM29, PA2G4, SELENOK, LYRM1, EZH2, BMS1P15, SKAP2, FAM149B1, GATD1
